# ferric-chelate reductase (NADPH) activity

Organism: Schizosaccharomyces pombe
Source: Gene Ontology annotations
Aspect: molecular function
Evidence codes: IEA electronic annotation; ISS sequence or structural similarity

Catalysis of the reaction: 2 a Fe(II)-siderophore + NADP+ + H+ = 2 a Fe(III)-siderophore + NADPH.

Genes annotated directly (2):
- frp1 (Fe(3+)-chelate reductase Frp1): enables, IEA; ISS
- frp2 (ferric-chelate reductase Frp2): enables, IEA; ISS

Identifier: GO:0052851
Synonyms: ferric reductase, NADPH-dependent activity
Parent terms: is a ferric-chelate reductase activity
